Organism: Homo sapiens
Source: Gene Ontology annotations
Aspect: biological process
Evidence codes: IDA direct assay; IEP expression pattern; IMP mutant phenotype; ISS sequence or structural similarity

Genes annotated directly (20):
- C9orf72 (C9orf72-SMCR8 complex subunit): involved in, IMP PMID:27723745
- CACTIN (cactin, spliceosome C complex subunit): involved in, IMP PMID:20829348
- CADM4 (cell adhesion molecule 4): involved in, IMP (has input KDR) PMID:25893857
- CDK5RAP3 (CDK5 regulatory subunit associated protein 3): involved in, IMP PMID:17785205
- CDKN1A (cyclin dependent kinase inhibitor 1A): involved in, IEP PMID:7958916
- CORO1C (coronin 1C): involved in, IMP (occurs in intestinal epithelial cell; has input PXN) PMID:19913511
- FBLN1 (fibulin 1): involved in, IDA (has input myosin complex) PMID:11792823
- FKBP8 (FKBP prolyl isomerase 8): involved in, IMP PMID:15733859
- IBTK (inhibitor of Bruton tyrosine kinase): acts upstream of or within, IDA PMID:11577348
- IFT54 (intraflagellar transport 54): involved in, IMP PMID:22079989
- IGFBP3 (insulin like growth factor binding protein 3): acts upstream of or within, IDA PMID:17591901
- INSM1 (INSM transcriptional repressor 1): involved in, IDA PMID:19124461
- KLHL31 (kelch like family member 31): involved in, IMP PMID:18719355
- PAQR3 (progestin and adipoQ receptor family member 3): acts upstream of or within, IDA PMID:17724343
- PPIA (peptidylprolyl isomerase A): involved in, IDA PMID:26095851
- PPP1R15B (protein phosphatase 1 regulatory subunit 15B): involved in, IMP PMID:26307080
- PRR5L (proline rich 5 like): involved in, IMP PMID:22609986
- PTPN13 (protein tyrosine phosphatase non-receptor type 13): involved in, IMP PMID:25893857
- SLIT2 (slit guidance ligand 2): involved in, IDA PMID:18345009
- TARDBP (TAR DNA binding protein): involved in, IMP PMID:18305152

Genes annotated directly: involved in, ISS (8):
CIB1, LYN, PRKDC, ZC3H12A, CHP1, ZBED3, ATG14, NIBAN1

Further genes annotated to more specific terms (77):
RTRAF, DNAJC3, ADARB1, ADIPOQ, PKIA, TTC36, PARP14, AGT, CD300A, PIBF1, CNKSR3, SFRP1, AKT1S1, SNX6, NOLC1, VPS25, GSKIP, IL7R, PTK6, DNAJA1, RASSF2, CDK5RAP1, CEP85, IL7, SAMSN1,
CEP43, DEPTOR, SIRT2, LATS2, IL2RG, MAPK8IP1, TSG101, STK38, PYCARD, TARBP2, PPM1E, RGS14, ITGB1BP1, DBNDD2, GPRC5A, DEFB114, HIPK3, YWHAG, CDKN2A, NLRP2B, APC, THY1, RB1, PARD3, CHMP6,
GADD45A, SFN, LATS1, TFAP4, ZFYVE28, INCA1, CEACAM1, SFRP2, PTPN1, PTPN22, TAF7, ACP4, DUSP7, SRCIN1, PTPN2, NPPA, PDCD4, ERRFI1, DMTN, SOCS4, PTPRC, PTPRJ, AIDA, ZGPAT, MYCNOS,
SOCS5, PTEN

GO term: negative regulation of protein phosphorylation
Any process that stops, prevents or reduces the rate of addition of phosphate groups to amino acids within a protein.
Identifier: GO:0001933
Synonyms: down regulation of protein amino acid phosphorylation; down-regulation of protein amino acid phosphorylation; downregulation of protein amino acid phosphorylation; negative regulation of protein amino acid phosphorylation
Parent terms: is a regulation of protein phosphorylation; is a negative regulation of protein modification process; is a negative regulation of phosphorylation
Regulates: negatively regulates protein phosphorylation
Child terms with annotated genes: negative regulation of protein kinase activity (65); negative regulation of peptidyl-threonine phosphorylation (5); negative regulation of protein autophosphorylation (2); negative regulation of peptidyl-serine phosphorylation (7); negative regulation of peptidyl-tyrosine phosphorylation (23); negative regulation of endoplasmic reticulum stress-induced eIF2 alpha phosphorylation (1)
